small protein activating enzyme binding (GO:0044388)
Mus musculus, miEAA, GO Annotations indirect mature

microRNAs (2):
mmu-miR-181a-5p, mmu-miR-149-5p
